Organism: Bos taurus
Source: Gene Ontology annotations
Aspect: biological process
Evidence codes: IBA biological aspect of ancestor; IEA electronic annotation

Genes annotated directly (3):
- HTRA1 (HtrA serine peptidase 1): involved in, IBA
- HTRA2 (HtrA serine peptidase 2): involved in, IBA
- HTRA4 (HtrA serine peptidase 4): involved in, IBA

Genes annotated directly: involved in, IEA (7):
- CASP2 (caspase 2)
- PKM (pyruvate kinase M1/2)
- PRICKLE1 (prickle planar cell polarity protein 1)
- TRAF2 (TNF receptor associated factor 2)
- IRF3 (interferon regulatory factor 3)
- GSDME (gasdermin E)
- PJVK (pejvakin)

Further genes annotated to more specific terms (294):
SPG7 PAK5 DMPK ACVR1C BLCAP CASP8 MAP3K5 DELE1 RHOT2 DEDD DDX47 CYFIP2 IKBKE BAP1 DIABLO F1MV39 FAP XKR7 SLC1A1 BCL2L14 BAX ATF4 SYK SELENOK NODAL
FAM162A DYRK2 PPIF BAD CDKN2D BCL10 ISG12(B) GAPDH TP63 BCL2L1 MLLT11 IFI27L2 EXOG ENDOG CYP1B1 PPIA OGT LOC508858 TP53I3 SNW1 GSN KRT1 TFPT DNASE2B ATG9A
NAE1 GSK3B PBLD ATF2 MCM2 IL1A PDK1 TBX2 GZMM CLEC7A AIFM3 TP53 BNIP3 TCHP MDM2 CHEK2 VDAC1 BID LOC510798 PPP2R1B ATN1 DAXX CDKN1A DAPL1 TP73
BBC3 NKG7 PPARD CYLD IFNG RRP8 A0A3Q1MEU3 TP53INP1 PMAIP1 BNIP3L ATG3 EMP3 TRPC5 TNFRSF1A KRT2 BLOC1S2 PRF1 LOC112446327 TAOK1 STK4 LGALS12 PDE3A P2RX4 PIDD1 MARCKS
VPS35 CIDEB BAG6 SIK1 CEBPB GGCT FOXO1 NSG1 A0A3Q1LRT3 CASP3 DAB2IP ERN2 BAK1 XKR6 PML RIPK3 GLI3 TUBA1A INHBA KAT5 EP300 GZMB FGFR3 APAF1 BOK
PGAM5 SRGN ANXA6 EMP1 SFN HIC1 STK11 HIPK1 CIDEA GZMO THEM4 FHIT MYC BMF LOC505326 SGPL1 GSDMD BIRC6 NFKBIZ GZMK RB1 DDX5 DFFB MLKL NGFR
XKR4 PYCARD TLR3 EMP2 XAF1 CASP8AP2 CTSH LOC100125946 TOPORS NLRP1 BMPR2 FNIP2 PPP1R13B SIRT1 TRPM7 STK24 BCL2 LOC615277 JMY KRT10 BAG3 XKR8 COA8 CDK5RAP3 NOTCH2
TRADD CASP4 LAMP1 CD70 SCRIB TNFRSF9 IL18 CIB1 IFT57 DFFA DDIT4 DAPK1 BCL2L2 DAP3 PDCD2L TRIB3 TOP2A FADD CECR2 EBF4 RELT CDK5 PRKDC DNM1L DAP
LAPTM5 A0A3Q1MR62 TNF DICER1 CUL1 ITPR1 DIDO1 ALKBH7 TGFB2 UACA HSPD1 E2F1 STK3 BCL2L10 VDAC2 CASP6 RIPK2 FOXL2 ITPK1 SIX3 SIVA1 CRIP1 ACVR1B ZNF622 ZPR1
GRAMD4 HIPK2 TNFRSF21 PDCD6 ARL6IP5 TGFB1 DEDD2 NME1 SAV1 P2RX7 FAS AIFM2 RYR2 STPG1 IRF1 FASTKD2 CDIP1 EDNRA SHH PDPK1 NAIF1 PAWR TSC2 TMEM238L PHLDA3
MELK RNF152 RNF186 DNASE1L3 NR3C1 NOL3 QRICH1 DDIT3 IFI6 PRKCD CARD9 CTF1 POU4F1 G3N0R6 CASP9 DNASE2 CASP7 CUL3 RIPK1 CLU ERCC3 BCL2A1 IL6 HINT1 GSKIP
BRSK2 GABARAP A0AAA9S9T4 PLSCR2 CTSD ATM RHOT1 CIDEC BCL2L13 TP53BP2 VPS54 FASLG PDK2 SMAD3 NKX3-1 ERO1A TGM1 PLEKHO2 CERS3

GO term: programmed cell death
A process which begins when a cell receives an internal or external signal and activates a series of biochemical events (signaling pathway). The process ends with the death of the cell.
Identifier: GO:0012501
Parent terms: is a cell death
Child terms with annotated genes: apoptotic process (266); programmed cell death involved in cell development (1); autophagic cell death (2); cornification (5); programmed necrotic cell death (14); programmed cell death in response to reactive oxygen species (1); granzyme-mediated programmed cell death signaling pathway (11); pyroptotic cell death (3); mitochondrial outer membrane permeabilization involved in programmed cell death (9)
